L-asparagine biosynthetic process
Macaca mulatta, Gene Ontology annotations

The chemical reactions and pathways resulting in the formation of asparagine, (2S)-2-amino-3-carbamoylpropanoic acid.

Identifier: GO:0070981
Synonyms: L-asparagine anabolism; L-asparagine biosynthesis; L-asparagine formation; L-asparagine synthesis
Parent terms: is a aspartate family amino acid biosynthetic process
Aspect: biological process
Evidence codes: IBA biological aspect of ancestor; IEA electronic annotation

Genes annotated directly (1):
- ASNS (asparagine synthetase (glutamine-hydrolyzing)): involved in, IEA; IBA
